Organism: Homo sapiens
Source: Enrichr library Rare Diseases AutoRIF Gene Lists
Set type: genes associated with a disease
Resource: https://amp.pharm.mssm.edu/geneshot/

Genes (105):
- AFP (alpha fetoprotein)
- AHR (aryl hydrocarbon receptor)
- ALK (ALK receptor tyrosine kinase)
- APC (APC regulator of Wnt signaling pathway)
- APP (amyloid beta precursor protein)
- ARC (activity regulated cytoskeleton associated protein)
- ASL (argininosuccinate lyase)
- ATM (ATM serine/threonine kinase)
- ATRX (ATRX chromatin remodeler)
- BAD (BCL2 associated agonist of cell death)
- BAX (BCL2 associated X, apoptosis regulator)
- BCL2 (BCL2 apoptosis regulator)
- BCR (BCR activator of RhoGEF and GTPase)
- BDNF (brain derived neurotrophic factor)
- BRAF (B-Raf proto-oncogene, serine/threonine kinase)
- CASP3 (caspase 3)
- CCK (cholecystokinin)
- CD163 (CD163 molecule)
- CD274 (CD274 molecule)
- CD34 (CD34 molecule)
- CD4 (CD4 molecule)
- CD44 (CD44 molecule (IN blood group))
- CD68 (CD68 molecule)
- CDKN2A (cyclin dependent kinase inhibitor 2A)
- CIC (capicua transcriptional repressor)
- COIL (coilin)
- CRP (C-reactive protein)
- CTNNB1 (catenin beta 1)
- EFS (embryonal Fyn-associated substrate)
- EGFR (epidermal growth factor receptor)
- ERBB2 (erb-b2 receptor tyrosine kinase 2)
- FGFR1 (fibroblast growth factor receptor 1)
- GAN (gigaxonin)
- GFAP (glial fibrillary acidic protein)
- GPI (glucose-6-phosphate isomerase)
- GSC (goosecoid homeobox)
- H3-3A (H3.3 histone A)
- HIF1A (hypoxia inducible factor 1 subunit alpha)
- HP (haptoglobin)
- IDH1 (isocitrate dehydrogenase (NADP(+)) 1)
- IDH2 (isocitrate dehydrogenase (NADP(+)) 2)
- IGF1 (insulin like growth factor 1)
- IL10 (interleukin 10)
- IL6 (interleukin 6)
- KIAA1549 (KIAA1549)
- KIT (KIT proto-oncogene, receptor tyrosine kinase)
- KRAS (KRas proto-oncogene, GTPase)
- KY (kyphoscoliosis peptidase)
- MAPT (microtubule associated protein tau)
- MARCO (macrophage receptor with collagenous structure)
- MDM2 (MDM2 proto-oncogene)
- MEN1 (menin 1)
- MGMT (O-6-methylguanine-DNA methyltransferase)
- MKI67 (marker of proliferation Ki-67)
- MLH1 (mutL homolog 1)
- MMP2 (matrix metallopeptidase 2)
- MMP9 (matrix metallopeptidase 9)
- MMUT (methylmalonyl-CoA mutase)
- MOS (MOS proto-oncogene, serine/threonine kinase)
- MSC (musculin)
- MSH2 (mutS homolog 2)
- MSH6 (mutS homolog 6)
- MTOR (mechanistic target of rapamycin kinase)
- MYC (MYC proto-oncogene, bHLH transcription factor)
- NF1 (neurofibromin 1)
- NF2 (NF2, moesin-ezrin-radixin like (MERLIN) tumor suppressor)
- NGF (nerve growth factor)
- NODAL (nodal growth differentiation factor)
- NOTCH1 (notch receptor 1)
- NRAS (NRAS proto-oncogene, GTPase)
- NSF (N-ethylmaleimide sensitive factor, vesicle fusing ATPase)
- OLIG2 (oligodendrocyte transcription factor 2)
- OSCAR (osteoclast associated Ig-like receptor)
- PDCD1 (programmed cell death 1)
- PDGFRA (platelet derived growth factor receptor alpha)
- PIK3CA (phosphatidylinositol-4,5-bisphosphate 3-kinase catalytic subunit alpha)
- PMS2 (PMS1 homolog 2, mismatch repair system component)
- POLE (DNA polymerase epsilon, catalytic subunit)
- POMC (proopiomelanocortin)
- POR (cytochrome p450 oxidoreductase)
- PRKN (parkin RBR E3 ubiquitin protein ligase)
- PRL (prolactin)
- PTCH1 (patched 1)
- PTEN (phosphatase and tensin homolog)
- PTGS2 (prostaglandin-endoperoxide synthase 2)
- REN (renin)
- RHO (rhodopsin)
- ROS1 (ROS proto-oncogene 1, receptor tyrosine kinase)
- S100B (S100 calcium binding protein B)
- SHH (sonic hedgehog signaling molecule)
- SMARCB1 (SWI/SNF related BAF chromatin remodeling complex subunit B1)
- SOX2 (SRY-box transcription factor 2)
- SRI (sorcin)
- STAT3 (signal transducer and activator of transcription 3)
- TERT (telomerase reverse transcriptase)
- TG (thyroglobulin)
- TGFB1 (transforming growth factor beta 1)
- TLE5 (TLE family member 5, transcriptional modulator)
- TLR4 (toll like receptor 4)
- TNF (tumor necrosis factor)
- TP53 (tumor protein p53)
- TSC1 (TSC complex subunit 1)
- VEGFA (vascular endothelial growth factor A)
- VHL (von Hippel-Lindau tumor suppressor)
- VIP (vasoactive intestinal peptide)

Gene set: Brain tumor adult
